# cytoplasmic microtubule organization

Organism: Danio rerio
Source: Gene Ontology annotations
Aspect: biological process
Evidence codes: IBA biological aspect of ancestor; IEA electronic annotation; IMP mutant phenotype

A process that is carried out at the cellular level which results in the assembly, arrangement of constituent parts, or disassembly of structures formed of microtubules and associated proteins in the cytoplasm of a cell.

Genes annotated directly (6):
- spast (spastin): acts upstream of or within, IMP PMID:20829563
- katna1 (katanin catalytic subunit A1): acts upstream of or within, IMP PMID:20829563
- cep126 (centrosomal protein 126): involved in, IEA
- hook3 (hook microtubule tethering protein 3): involved in, IEA
- hook1 (hook microtubule tethering protein 1): involved in, IEA; IBA
- hook2 (hook microtubule tethering protein 2): involved in, IEA

Genes annotated directly: involved in, IBA (12):
- camsap1b (calmodulin regulated spectrin associated protein 1b)
- camsap2a (calmodulin regulated spectrin associated protein family member 2a)
- camsap3 (calmodulin regulated spectrin associated protein family member 3)
- ccdc13 (coiled-coil domain containing 13)
- ccdc88b (coiled-coil and HOOK domain protein 88B)
- ccdc88c (coiled-coil and HOOK domain protein 88C)
- clip2 (CAP-GLY domain containing linker protein 2)
- clip3 (CAP-GLY domain containing linker protein 3)
- cript (CXXC repeat containing interactor of PDZ3 domain)
- slain2 (SLAIN family member 2)
- tubgcp3 (tubulin gamma complex component 3)
- zgc:66447 (zgc:66447)

Further genes annotated to more specific terms (1):
- tacc1 (transforming, acidic coiled-coil containing protein 1)

Identifier: GO:0031122
Synonyms: cytoplasmic microtubule organisation
Parent terms: is a microtubule cytoskeleton organization; is a supramolecular fiber organization
Child terms with annotated genes: astral microtubule organization (1)
